Gene list: GOBP_MACROPHAGE_PROLIFERATION
Species: Homo sapiens
Database: MSigDB 2026.2.Hs, GO biological process
Description: macrophage proliferation
Exact source: GO:0061517

Members (11):
- MAPK3 (mitogen-activated protein kinase 3)
- MAPK1 (mitogen-activated protein kinase 1)
- IL34 (interleukin 34)
- CX3CL1 (C-X3-C motif chemokine ligand 1)
- TREM2 (triggering receptor expressed on myeloid cells 2)
- MIR181B1 (microRNA 181b-1)
- PTK2 (protein tyrosine kinase 2)
- CSF1R (colony stimulating factor 1 receptor)
- IL33 (interleukin 33)
- CLU (clusterin)
- CSF1 (colony stimulating factor 1)
